amelogenesis imperfecta hypomaturation type 2A5
Drosophila melanogaster, Alliance of Genome Resources disease annotations

An amelogenesis imperfecta that has material basis in homozygous mutation in the SLC24A4 gene on chromosome 14q32.

Identifier: DOID:0110063
Synonyms: AI2A5; amelogenesis imperfecta, hypomaturation type, IIA5; amelogenesis imperfecta type IIA5; SLC24A4-RELATED DISORDER
Parent terms: is a autosomal recessive disease; is a Amelogenesis Imperfecta Hypomaturation Type
Evidence codes: IEA electronic annotation

Associated genes (1):
- zyd (zydeco): implicated via orthology, IEA based on SLC24A4 (Hsa)
